Organism: Canis lupus familiaris
Source: Gene Ontology annotations
Aspect: cellular component
Evidence codes: IBA biological aspect of ancestor; IDA direct assay; IEA electronic annotation

Genes annotated directly (5):
- RAN (RAN, member RAS oncogene family): part of, IDA PMID:19965479
- AGO1: part of, IBA; IEA
- TARBP2: part of, IBA; IEA
- PRKRA (protein activator of interferon induced protein kinase EIF2AK2): part of, IBA; IEA
- AGO2: part of, IEA; IBA

Genes annotated directly: part of, IEA (256):
MIR676 MIR29B-1 MIR9-1 MIR190B MIR502 MIR10B MIR365-2 MIR200C MIR203 DICER1 MIR542 MIR150 MIR93 MIR196A-1 MIR551A AGO3 MIR582 MIR1-2 MIR139 MIR328 MIR361 MIR503 MIR142 MIR653 MIR138B
MIR1307 MIR17 MIR125A MIR22 MIR350 MIR186 MIR3958 MIR30E MIR631 MIR30C-1 MIR197 MIRLET7C MIRLET7G MIR489 MIR126 MIR194 MIRLET7E MIR499 MIR92A-1 MIR302B MIR20B MIR103-2 MIR146B MIR27A MIR299
MIR324 MIR544 MIR218-1 MIR24-1 MIR543 MIR124-1 MIR135A-1 MIR211 MIR494 MIR202 MIR409 MIR16-1 MIR199-3 MIR190A MIR504 MIR424 MIR329B MIR101-2 MIR423A MIRLET7A-2 MIR29A MIR29B-2 MIR140 MIR367 MIR26A-1
MIR331 MIR136 MIR487B MIR20A MIR485 MIR33B MIR18A MIR665 MIR199-2 MIR15A MIR181A-2 MIR338 MIR410 MIR152 MIR19A MIR411 MIR218-2 MIR487A MIR222 MIR137 MIR346 MIR1249 MIR632 MIR24-2 LIMD1
MIR122 MIR16-2 MIR326 MIR153 MIR1296 MIR215 TNRC6A MIR539 MIR27B MIR33A MIR145 MIRLET7B MIR205 MIR223 MIR302D MIR21 MIR9-3 MIR454 MIR1-1 MIR224 MIR181B-2 MIR96 MIR133B MIR219-2 MIR377
MIR19B-1 MIR761 MIR132 MIR134 MIR99A-1 MIR127 MIR383 LOC119881440 MIR23B MIR320 MIR200B MIR876 MIR195 MIR204 MIR105A MIR628 MIR181C LOC102153904 MIR184 MIR214 MIR105B MIR148A MIR450A MIR330 MIR30B
MIR148B MIR107 MIR7-3 MIR155 MIR335 MIR135A-2 MIR500 MIR26B MIR505 MIR200A MIR433 MIR143 MIR491 MIR133A MIR18B MIR30D MIR25 MIR191 MIR187 MIR217 MIRLET7F2 MIR365-1 MIR181A-1 MIR124-2 MIR135B
MIR147 MIR490 MIR192 MIR144 MIR129-2 H19 MIRLET7F MIR874 MIR196A-2 MIR26A-2 MIR130A MIR425 MIR764 MIR382 MIR219-1 MIR448 MIR103-1 MIR125B-1 MIR183 MIR1251 MIR671 MIR128-1 MIR342 MIR1185 MIR375
MIR497 MIR1306 MIR99A-2 MIR551B MIRLET7A-1 MIR216A MIR129-1 MIR376A-2 MIR196B MIR138A MIR370 MIR23A MIR98 MIR7-1 MIR302A MIR452 MIR128-2 MIR381 MIR339-1 MIR592 MIR29C-1 MIR212 MIR300 MIRLET7D MIR30A
MIR15B DHX9 A0A8I3MZW6 MIR99B MIR141 MIR30C-2 MIR125B-2 MIR10A MIR106A MIR345 MIR450B MIR302C MIR124-3 MIR149 MIR1912 MIR744 MIR199-1 MIR133C MIR221 MIR92A-2 MIR101-1 MIR206 MIR32 MIR488 MIR210
MIR9-2 MIR615 MIR496 MIR455 MIR19B-2 MIR323

Complexes and other annotated entities (198):
- familiaris (dog) Cfa-Mir-29-P1d-v2_pre stem-loop: part of, IEA
- familiaris (dog) Cfa-Mir-350_pre stem-loop: part of, IEA
- familiaris (dog) Cfa-Mir-142-P2-v3_pre stem-loop: part of, IEA
- familiaris (dog) Cfa-Mir-154-P13_pre stem-loop: part of, IEA
- familiaris (dog) Cfa-Let-7-P2a2_pre stem-loop: part of, IEA
- familiaris (dog) Cfa-Mir-504-v2_pre stem-loop: part of, IEA
- familiaris (dog) Cfa-Mir-154-P28_pre stem-loop: part of, IEA
- familiaris (dog) Cfa-Let-7-P2b1_pre stem-loop: part of, IEA
- familiaris (dog) Cfa-Mir-17-P4d_pre stem-loop: part of, IEA
- familiaris (dog) Cfa-Mir-145_pre stem-loop: part of, IEA
- familiaris (dog) Cfa-Mir-628_pre stem-loop: part of, IEA
- familiaris (dog) miRNA (ENSCAFG00000026571.3, ENSCAFG00030008483.1, ENSCAFG00040005771.1, ENSCAFG00845019037.1): part of, IEA
- familiaris (dog) Cfa-Mir-430-P3_pre stem-loop: part of, IEA
- familiaris (dog) miRNA (ENSCAFG00000050450.1, ENSCAFG00845005352.1): part of, IEA
- familiaris (dog) miRNA (ENSCAFG00030010424.1, ENSCAFG00040004058.1, ENSCAFG00845015812.1): part of, IEA
- familiaris (dog) Cfa-Mir-491_pre stem-loop: part of, IEA
- familiaris (dog) Cfa-Mir-328_pre stem-loop: part of, IEA
- familiaris (dog) Cfa-Mir-129-P2_pre stem-loop: part of, IEA
- familiaris (dog) Cfa-Mir-147-P1-v2_pre stem-loop: part of, IEA
- familiaris (dog) Cfa-Mir-124-P3-v2_pre stem-loop: part of, IEA
- familiaris (dog) Cfa-Mir-124-P1-v1_pre stem-loop: part of, IEA
- familiaris (dog) Cfa-Mir-154-P21_pre stem-loop: part of, IEA
- familiaris (dog) Cfa-Mir-430-P4_pre stem-loop: part of, IEA
- familiaris (dog) Cfa-Mir-129-P1_pre stem-loop: part of, IEA
- familiaris (dog) Cfa-Mir-135-P2_pre stem-loop: part of, IEA
- familiaris (dog) Cfa-Mir-96-P3-v2_pre stem-loop: part of, IEA
- familiaris (dog) lncRNA (ENSCAFG00000053607.1): part of, IEA
- familiaris (dog) Cfa-Mir-370_pre stem-loop: part of, IEA
- familiaris (dog) Cfa-Mir-24-P3_pre stem-loop: part of, IEA
- familiaris (dog) Cfa-Mir-133-P3-v2_pre stem-loop: part of, IEA
- familiaris (dog) Cfa-Let-7-P2b2_pre stem-loop: part of, IEA
- familiaris (dog) miRNA (ENSCAFG00000052607.1, ENSCAFG00845009500.1): part of, IEA
- familiaris (dog) Cfa-Mir-101-P1-v1_pre stem-loop: part of, IEA
- familiaris (dog) Cfa-Mir-877_pre stem-loop: part of, IEA
- familiaris (dog) Cfa-Mir-221-P1a_pre stem-loop: part of, IEA
- familiaris (dog) microRNA cfa-mir-362 precursor: part of, IEA
- familiaris (dog) Cfa-Mir-132-P1_pre stem-loop: part of, IEA
- familiaris (dog) Cfa-Mir-153-P2_pre stem-loop: part of, IEA
- familiaris (dog) Cfa-Mir-330-v1_pre stem-loop: part of, IEA
- familiaris (dog) miRNA (ENSCAFG00845006361.1): part of, IEA
- familiaris (dog) Cfa-Mir-138-P1_pre stem-loop: part of, IEA
- familiaris (dog) Cfa-Mir-137-P1-v1_pre stem-loop: part of, IEA
- familiaris (dog) microRNA 569 (ENSCAFG00845024684.1): part of, IEA
- familiaris (dog) Cfa-Mir-338-P2-as_pre stem-loop: part of, IEA
- familiaris (dog) Cfa-Mir-199-P2-v3_pre stem-loop: part of, IEA
- familiaris (dog) Cfa-Mir-130-P3b_pre stem-loop: part of, IEA
- familiaris (dog) Cfa-Mir-455-v2_pre stem-loop: part of, IEA
- familiaris (dog) Cfa-Mir-133-P2-v1_pre stem-loop: part of, IEA
- familiaris (dog) Cfa-Mir-19-P2a_pre stem-loop: part of, IEA
- familiaris (dog) Cfa-Mir-29-P1b-v1_pre stem-loop: part of, IEA
- familiaris (dog) miRNA (ENSCAFG00000026742.4, ENSCAFG00030003107.1, ENSCAFG00040007696.1, ENSCAFG00845005243.1): part of, IEA
- familiaris (dog) Cfa-Mir-19-P2c_pre stem-loop: part of, IEA
- familiaris (dog) Cfa-Mir-96-P1_pre stem-loop: part of, IEA
- familiaris (dog) Cfa-Mir-15-P1c_pre stem-loop: part of, IEA
- familiaris (dog) Cfa-Mir-450-P1_pre stem-loop: part of, IEA
- familiaris (dog) Cfa-Mir-194-P4_pre stem-loop: part of, IEA
- familiaris (dog) Cfa-Mir-489_pre stem-loop: part of, IEA
- familiaris (dog) Cfa-Let-7-P2a1_pre stem-loop: part of, IEA
- familiaris (dog) lncRNA (ENSCAFG00845004245.1): part of, IEA
- familiaris (dog) miRNA (ENSCAFG00000054562.1): part of, IEA
- familiaris (dog) miRNA (ENSCAFG00030003961.1, ENSCAFG00040019923.1, ENSCAFG00845009864.1): part of, IEA
- familiaris (dog) lncRNA (ENSCAFG00030003951.1): part of, IEA
- familiaris (dog) microRNA cfa-mir-486 precursor: part of, IEA
- familiaris (dog) Cfa-Mir-430-P1_pre stem-loop: part of, IEA
- familiaris (dog) Cfa-Mir-383-v2_pre stem-loop: part of, IEA
- familiaris (dog) Cfa-Mir-362-P6_pre stem-loop: part of, IEA
- familiaris (dog) lncRNA (ENSCAFG00845004264.1): part of, IEA
- familiaris (dog) Cfa-Mir-154-P18_pre stem-loop: part of, IEA
- familiaris (dog) Cfa-Mir-187_pre stem-loop: part of, IEA
- familiaris (dog) microRNA 450a-2 (ENSCAFG00845025003.1): part of, IEA
- familiaris (dog) Cfa-Mir-339_pre stem-loop: part of, IEA
- familiaris (dog) Cfa-Mir-135-P4_pre stem-loop: part of, IEA
- familiaris (dog) Cfa-Mir-8-P2a_pre stem-loop: part of, IEA
- familiaris (dog) Cfa-Mir-362-P3a-v1_pre stem-loop: part of, IEA
- familiaris (dog) Cfa-Mir-203-v1_pre stem-loop: part of, IEA
- familiaris (dog) Cfa-Let-7-P2b3_pre stem-loop: part of, IEA
- familiaris (dog) Cfa-Mir-193-P2b_pre stem-loop: part of, IEA
- familiaris (dog) Cfa-Mir-105-P2_pre stem-loop: part of, IEA
- familiaris (dog) Cfa-Mir-139_pre stem-loop: part of, IEA
- familiaris (dog) Cfa-Mir-23-P2_pre stem-loop: part of, IEA
- familiaris (dog) Cfa-Mir-137-P1-v2_pre stem-loop: part of, IEA
- familiaris (dog) Cfa-Mir-17-P2a_pre stem-loop: part of, IEA
- familiaris (dog) Cfa-Mir-92-P2a_pre stem-loop: part of, IEA
- familiaris (dog) miRNA (ENSCAFG00845005260.1): part of, IEA
- familiaris (dog) Cfa-Mir-1-P1_pre stem-loop: part of, IEA
- familiaris (dog) Cfa-Mir-29-P1b-v2_pre stem-loop: part of, IEA
- familiaris (dog) Cfa-Mir-101-P1-v2_pre stem-loop: part of, IEA
- familiaris (dog) Cfa-Mir-1251_pre stem-loop: part of, IEA
- familiaris (dog) Cfa-Mir-154-P9_pre stem-loop: part of, IEA
- familiaris (dog) Cfa-Mir-27-P3_pre stem-loop: part of, IEA
- familiaris (dog) lncRNA (ENSCAFG00845017901.1): part of, IEA
- familiaris (dog) miRNA (ENSCAFG00000054971.1, ENSCAFG00845011374.1): part of, IEA
- familiaris (dog) Cfa-Mir-124-P2-v1_pre stem-loop: part of, IEA
- familiaris (dog) Cfa-Mir-154-P19_pre stem-loop: part of, IEA
- familiaris (dog) Cfa-Mir-124-P3-v1_pre stem-loop: part of, IEA
- familiaris (dog) miRNA (multiple genes): part of, IEA
- familiaris (dog) lncRNA (ENSCAFG00000051091.1): part of, IEA
- familiaris (dog) miRNA (ENSCAFG00000058652.1, ENSCAFG00845005317.1): part of, IEA
- familiaris (dog) Cfa-Mir-10-P1c-v2_pre stem-loop: part of, IEA
- familiaris (dog) lncRNA (ENSCAFG00000058444.1): part of, IEA
- familiaris (dog) Cfa-Mir-133-P1-v2_pre stem-loop: part of, IEA
- familiaris (dog) Cfa-Mir-1-P3_pre stem-loop: part of, IEA
- familiaris (dog) Cfa-Mir-26-P2_pre stem-loop: part of, IEA
- familiaris (dog) Cfa-Mir-154-P23_pre stem-loop: part of, IEA
- familiaris (dog) microRNA cfa-mir-376c precursor: part of, IEA
- familiaris (dog) lncRNA (ENSCAFG00000052234.1): part of, IEA
- familiaris (dog) Cfa-Mir-17-P4c_pre stem-loop: part of, IEA
- familiaris (dog) miRNA (ENSCAFG00000059470.1, ENSCAFG00845005342.1): part of, IEA
- familiaris (dog) Cfa-Mir-17-P1c_pre stem-loop: part of, IEA
- familiaris (dog) Cfa-Mir-874_pre stem-loop: part of, IEA
- familiaris (dog) Cfa-Mir-202_pre stem-loop: part of, IEA
- familiaris (dog) Cfa-Mir-204-P1_pre stem-loop: part of, IEA
- familiaris (dog) Cfa-Mir-103-P2_pre stem-loop: part of, IEA
- familiaris (dog) Cfa-Mir-219-P2-as_pre stem-loop: part of, IEA
- familiaris (dog) Cfa-Mir-147-P1-v1_pre stem-loop: part of, IEA
- familiaris (dog) Cfa-Mir-135-P1_pre stem-loop: part of, IEA
- familiaris (dog) Cfa-Mir-375_pre stem-loop: part of, IEA
- familiaris (dog) Cfa-Mir-221-P2a_pre stem-loop: part of, IEA
- familiaris (dog) Cfa-Let-7-P2a3_pre stem-loop: part of, IEA
- familiaris (dog) miRNA (ENSCAFG00000056819.1): part of, IEA
- familiaris (dog) Cfa-Mir-101-P2-v2_pre stem-loop: part of, IEA
- familiaris (dog) Cfa-Mir-103-P1_pre stem-loop: part of, IEA
- familiaris (dog) Cfa-Mir-101-P2-v1_pre stem-loop: part of, IEA
- familiaris (dog) Cfa-Mir-671_pre stem-loop: part of, IEA
- familiaris (dog) miRNA (ENSCAFG00000056583.1, ENSCAFG00845013652.1): part of, IEA
- familiaris (dog) Cfa-Mir-147-P2-v1_pre stem-loop: part of, IEA
- familiaris (dog) Cfa-Mir-210_pre stem-loop: part of, IEA
- familiaris (dog) Cfa-Let-7-P1d_pre stem-loop: part of, IEA
- familiaris (dog) Cfa-Mir-144-v2_pre stem-loop: part of, IEA
- familiaris (dog) Cfa-Mir-33-P1_pre stem-loop: part of, IEA
- familiaris (dog) Cfa-Mir-1306_pre stem-loop: part of, IEA
- familiaris (dog) lncRNA (ENSCAFG00845019764.1): part of, IEA
- familiaris (dog) lncRNA (ENSCAFG00000053750.1, ENSCAFG00845002708.1): part of, IEA
- familiaris (dog) miRNA (ENSCAFG00000022762.2, ENSCAFG00030005983.1, ENSCAFG00040001516.1, ENSCAFG00845004490.1): part of, IEA
- familiaris (dog) microRNA cfa-mir-329b precursor: part of, IEA
- familiaris (dog) miRNA (ENSCAFG00000020624.3, ENSCAFG00030002401.1, ENSCAFG00040000838.1, ENSCAFG00845021545.1): part of, IEA
- familiaris (dog) Cfa-Mir-505-v1_pre stem-loop: part of, IEA
- familiaris (dog) Cfa-Let-7-P2c2_pre stem-loop: part of, IEA
- familiaris (dog) miRNA (ENSCAFG00000020549.3, ENSCAFG00030001203.1, ENSCAFG00040020017.1, ENSCAFG00845009126.1): part of, IEA
- familiaris (dog) Cfa-Mir-362-P3b_pre stem-loop: part of, IEA
- familiaris (dog) Cfa-Mir-214-v1_pre stem-loop: part of, IEA
- familiaris (dog) Cfa-Mir-8-P2b_pre stem-loop: part of, IEA
- familiaris (dog) Cfa-Mir-15-P1d_pre stem-loop: part of, IEA
- familiaris (dog) Cfa-Mir-342_pre stem-loop: part of, IEA
- familiaris (dog) Cfa-Mir-362-P3a-v2_pre stem-loop: part of, IEA
- familiaris (dog) Cfa-Mir-193-P2a_pre stem-loop: part of, IEA
- familiaris (dog) miRNA (ENSCAFG00000020600.3, ENSCAFG00030006070.1, ENSCAFG00040021725.1, ENSCAFG00845028328.1): part of, IEA
- familiaris (dog) Cfa-Mir-10-P1b-v1_pre stem-loop: part of, IEA
- familiaris (dog) miRNA (ENSCAFG00040009289.1): part of, IEA
- familiaris (dog) Cfa-Mir-9-P1_pre stem-loop: part of, IEA
- familiaris (dog) Cfa-Mir-154-P3-v1_pre stem-loop: part of, IEA
- familiaris (dog) lncRNA (ENSCAFG00000046541.2): part of, IEA
- familiaris (dog) Cfa-Mir-24-P2_pre stem-loop: part of, IEA
- familiaris (dog) Cfa-Mir-23-P3_pre stem-loop: part of, IEA
- familiaris (dog) Cfa-Let-7-P2c3_pre stem-loop: part of, IEA
- familiaris (dog) Cfa-Let-7-P2c1_pre stem-loop: part of, IEA
- familiaris (dog) Cfa-Mir-29-P1d-v1_pre stem-loop: part of, IEA
- familiaris (dog) Cfa-Mir-127_pre stem-loop: part of, IEA
- familiaris (dog) Cfa-Mir-138-P2_pre stem-loop: part of, IEA
- familiaris (dog) Cfa-Mir-551-P2_pre stem-loop: part of, IEA
- familiaris (dog) Cfa-Mir-199-P3-v2_pre stem-loop: part of, IEA
- familiaris (dog) Cfa-Mir-199-P1-v2_pre stem-loop: part of, IEA
- familiaris (dog) microRNA cfa-mir-376b precursor: part of, IEA
- familiaris (dog) Cfa-Mir-17-P2c_pre stem-loop: part of, IEA
- familiaris (dog) Cfa-Mir-504-v1_pre stem-loop: part of, IEA
- familiaris (dog) Cfa-Mir-17-P1a_pre stem-loop: part of, IEA
- familiaris (dog) lncRNA (ENSCAFG00030019489.1): part of, IEA
- familiaris (dog) Cfa-Mir-10-P1b-v2_pre stem-loop: part of, IEA
- familiaris (dog) Cfa-Mir-124-P2-v2_pre stem-loop: part of, IEA
- familiaris (dog) Cfa-Mir-10-P3d_pre stem-loop: part of, IEA
- familiaris (dog) Cfa-Mir-134_pre stem-loop: part of, IEA
- familiaris (dog) Cfa-Mir-219-P3_pre stem-loop: part of, IEA
- familiaris (dog) Cfa-Mir-551-P1_pre stem-loop: part of, IEA
- familiaris (dog) Cfa-Mir-430-P2_pre stem-loop: part of, IEA
- familiaris (dog) Cfa-Mir-154-P29_pre stem-loop: part of, IEA
- familiaris (dog) lncRNA (ENSCAFG00040016189.1): part of, IEA
- familiaris (dog) lncRNA (ENSCAFG00040014366.1): part of, IEA
- familiaris (dog) Cfa-Mir-8-P1a_pre stem-loop: part of, IEA
- familiaris (dog) lncRNA (ENSCAFG00000056703.1): part of, IEA
- familiaris (dog) Cfa-Mir-205-P4_pre stem-loop: part of, IEA
- familiaris (dog) microRNA cfa-mir-889 precursor: part of, IEA
- familiaris (dog) Cfa-Mir-153-P1_pre stem-loop: part of, IEA
- familiaris (dog) Cfa-Mir-146-P1_pre stem-loop: part of, IEA
- familiaris (dog) miRNA (ENSCAFG00030018382.1, ENSCAFG00040017360.1, ENSCAFG00845002770.1): part of, IEA
- familiaris (dog) lncRNA (ENSCAFG00030023741.1): part of, IEA
- familiaris (dog) Cfa-Mir-124-P1-v2_pre stem-loop: part of, IEA
- familiaris (dog) Cfa-Mir-154-P24_pre stem-loop: part of, IEA
- familiaris (dog) miRNA (ENSCAFG00000054399.1, ENSCAFG00845005294.1): part of, IEA
- familiaris (dog) Cfa-Mir-1307_pre stem-loop: part of, IEA
- familiaris (dog) Cfa-Mir-184_pre stem-loop: part of, IEA
- familiaris (dog) Cfa-Mir-147-P2-v2_pre stem-loop: part of, IEA
- familiaris (dog) Cfa-Mir-223_pre stem-loop: part of, IEA
- familiaris (dog) Cfa-Mir-17-P1d_pre stem-loop: part of, IEA
- familiaris (dog) Cfa-Mir-154-P3-v2_pre stem-loop: part of, IEA
- familiaris (dog) Cfa-Mir-361-v2_pre stem-loop: part of, IEA
- familiaris (dog) Cfa-Mir-103-P4_pre stem-loop: part of, IEA
- familiaris (dog) lncRNA (ENSCAFG00845008716.1): part of, IEA
- familiaris (dog) Cfa-Mir-486_pre stem-loop: part of, IEA

GO term: RISC complex
A ribonucleoprotein complex that contains members of the Argonaute family of proteins, small interfering RNAs (siRNAs) or microRNAs (miRNAs), and miRNA or siRNA-complementary mRNAs, in addition to a number of accessory factors. The RISC complex is involved in posttranscriptional repression of gene expression through downregulation of translation or induction of mRNA degradation.
Identifier: GO:0016442
Synonyms: RNA-induced silencing complex
Parent terms: is a RNAi effector complex
